Organism: Homo sapiens
Source: Human Phenotype Ontology gene annotations

Genes with this phenotype in their diseases (1):
- SERPINA1 (serpin family A member 1): Alpha-1-antitrypsin deficiency (ORPHA:60, very frequent); alpha 1-antitrypsin deficiency (OMIM:613490, 1/1)

Phenotype: Decreased circulating alpha-1-antitrypsin concentration
The concentration of alpha-1-antitrypsin in the blood circulation is below the lower limit of normal.
Identifier: HP:0032025
Synonyms: Decreased alpha-1-antitrypsin concentration; Decreased alpha-1-antitrypsin level; Decreased alpha-1-antitrypsin level in blood; Reduced alpha-1-antitrypsin concentration; Reduced alpha-1-antitrypsin level; Reduced alpha-1-antitrypsin level in blood
Parent terms: is a Abnormal circulating protein concentration
